GO term: meiotic sister chromatid segregation
Species: Aspergillus nidulans FGSC A4
Database: Gene Ontology annotations
Description: The cell cycle process in which sister chromatids are organized and then physically separated and randomly apportioned to two sets during the second division of the meiotic cell cycle.
Identifier: GO:0045144
Synonyms: meiosis II, chromosome segregation
Parent terms: is a sister chromatid segregation; is a meiotic chromosome segregation; is a chromosome organization involved in meiotic cell cycle; part of meiosis II
Aspect: biological process
Evidence codes: IBA biological aspect of ancestor

Genes annotated directly (1):
- ANIA_07048 (putative chromosome segregation protein (Pcs1)): involved in, IBA
